M059K
Homo sapiens, Enrichr library DepMap CRISPR GeneDependency CellLines 2023

Set type: genes whose CRISPR knockout reduces the fitness of a cancer cell line
Resource: https://depmap.org/

Genes (314):
VPS16, TSEN34, XRCC1, STXBP3, ICE2, ABCA4, NFE2L1, ANKRD52, CCS, FERMT2, UQCR11, OR7G2, ARMC5, MRPS15, COIL, TAF1D, ACSL3, LENG1, CDK5RAP3, PRUNE1, THRAP3, SINHCAF, CXCL2, ATP5MG, CCDC6,
KIFC1, H2AC25, HSBP1, CHCHD3, IDH3A, CBLL1, BTAF1, ODR4, TM2D2, EXTL3, POTEH, FLII, LENG8, TADA2A, BIRC6, MCMBP, KIF18B, LIG1, ATP13A1, ESCO2, BTBD17, AKR1B15, BRCA2, LRRC37A2, SETD5,
YEATS2, WDR26, PCSK9, PARP1, ALX3, DUSP1, OR6C6, RGPD4, SURF4, NACA2, SLIRP, WASL, MED7, UXS1, PRDX2, GET4, PRDM10, PKN2, MYBL2, HJV, ALG10B, UBE2V1, FANCM, ARPC2, ELMO2,
MRPS27, NUP58, FAF2, LEMD3, TM2D1, PTK2, ZEB2, H3C4, ZZZ3, VCL, SMPD4, ECHDC2, VPS52, GPATCH1, EXOC4, APEX2, ARF1, GNB2, KPNA2, STARD7, TXNRD1, STRIP1, FAAP100, HAO2, BET1,
VPS54, MT2A, OR4K1, FFAR4, RANBP3, OR1E2, NUP35, CHD8, AKR7A3, PNKP, VPS53, USE1, RPP25L, ACACA, SPIC, CHTF18, UBR5, NFKBIE, NDE1, RAB7A, ZBTB7A, FAAP24, GPATCH8, ZRANB2, KLF16,
ZBTB39, H2BC26, UFM1, WDR73, BRAT1, NCKAP1, UBA5, SCYL1, PDCL3, CDS2, PLEKHM1, NSMCE2, VPS45, PARN, CARM1, RANBP1, POLR1D, PARS2, H2AC8, SEPSECS, TIPRL, LCMT1, FOSL1, TPRKB, USP14,
DICER1, SPECC1L, TRAPPC13, INTS14, PDZK1, NAA35, STX4, PRKAR1A, MAEA, INTS15, MRPL50, CHTF8, ORC3, POC1A, TLN1, CMC1, SCRT1, IMMT, MRPL44, GLRX5, EFR3A, CDC25B, MYOM3, EIF5AL1, ARID2,
ZNF593, GID4, UBE2H, SLC35B2, FANCL, FBXO42, RHBDF1, MZT2A, PTMS, GATAD2A, PPM1N, COG4, UBIAD1, GET1, SEPHS2, ARHGEF7, ALG5, SMIM7, UBALD1, CEBPD, CDIN1, PROB1, HECTD1, B3GAT3, FIS1,
CNEP1R1, EAF1, DDA1, FGFR1, FKBP1A, MRPL19, PRRC2C, MED10, BRCA1, GJB4, MIEF2, ELAVL1, CCNE1, PRAMEF18, CTDNEP1, USP1, CKS2, PRRC2A, VEZT, CYB5R4, PDCL, RBIS, ABHD17A, ATF7, LGALS9B,
NSRP1, C18ORF21, LARP1, VTI1B, TMEM41B, TECR, PXN, TBL1XR1, ITGAV, EXOC8, JMJD6, FOXK1, PAK2, VPS29, TBC1D28, EIF5B, RPRD2, MRPS25, SSBP3, NFATC2IP, RSAD1, C9orf78, WWTR1, GON4L, RPRD1B,
TACC3, FANCF, FOXO3B, ATXN10, EEFSEC, INTS10, CACNB3, PNISR, NAA30, LRRC37A3, UFL1, BARD1, RBSN, JUN, LMNB1, AARSD1, OR4N2, EXOC2, INTS13, PTTG1, ATP5MC1, RICTOR, BAP1, YAP1, NFE2L3,
H3C11, ZC3H13, FGFR1OP2, TOX4, DIDO1, MAPKAP1, MAP1LC3B, RSRC2, ATP23, PSTK, NAV1, VOPP1, HEXIM1, ARHGAP11A, ANKRD11, WDR48, UFC1, FOXO3, UBE2Q1, NISCH, MEIOC, EPOP, LSM14A, ATAD5, VDAC2,
AMY2A, GOLGA8R, ASCC3, DMKN, SAMD4B, E2F3, ZNF91, GIT2, NBL1, PIK3R4, SOWAHC, MAPK14, CCDC144A, PRDX1
